NEPHROLITHIASIS, CALCIUM OXALATE
Homo sapiens, DisGeNET, all sources

UMLS: C1833683
Class: Disease or Syndrome

Score 0.3 or more (1):
SLC26A1

Score 0.1 to 0.3 (15):
- F2 (coagulation factor II, thrombin)
- FN1 (fibronectin 1)
- AMBP (alpha-1-microglobulin/bikunin precursor)
- AHSG (alpha 2-HS glycoprotein)
- HAO1 (hydroxyacid oxidase 1)
- HOGA1 (4-hydroxy-2-oxoglutarate aldolase 1)
- AGXT (alanine--glyoxylate aminotransferase)
- CD44 (CD44 molecule (IN blood group))
- GRHPR (glyoxylate and hydroxypyruvate reductase)
- OPLAH (5-oxoprolinase, ATP-hydrolysing)
- SLC6A20 (solute carrier family 6 member 20)
- ADCY10 (adenylate cyclase 10)
- PAQR6 (progestin and adipoQ receptor family member 6)
- SLC36A2 (solute carrier family 36 member 2)
- SLC6A19 (solute carrier family 6 member 19)

Score below 0.1, mostly text-mined (17):
CD9 CDH1 CHD1 GGCX IL1B IL1RN MDM4 ABCC1 MSH3 ABCB1 SPP1 VDR KL ABCG2 TBC1D9 SLC26A6 SLC22A12
